Organism: Nakaseomyces glabratus CBS 138
Source: Candida Genome Database phenotype annotations

Genes whose perturbation gives this phenotype (1):
- KEX2 (kexin KEX2): null, haploid, classical genetics PMID:11580846

Phenotype: resistance to chemicals: decreased (amorolfine)
Parent terms: is a resistance to chemicals: decreased
